Set: GOMF_UBIQUINONE_BINDING
Species: Mus musculus
Database: MSigDB 2026.2.Mm, GO molecular function
Description: ubiquinone binding
Exact source: GO:0048039

Members (7):
Coq10a, Coq10b, Dhodh, Etfdh, mt-Nd4, Sdhb, Sdhd
